Organism: Mus musculus
Source: miEAA, GO Annotations mature

microRNAs (1):
mmu-miR-155-5p

microRNA set: regulation of cytokine production involved in immune response (GO:0002718)
